# Tom1l1

Organism: Mus musculus
Source: miEAA, miRTarBase mature

microRNAs (3):
mmu-miR-124-3p, mmu-miR-181a-5p, mmu-miR-340-5p
